Disease: cataract 15 multiple types
Species: Rattus norvegicus
Database: Rat Genome Database disease ontology annotations
Description: A cataract that has material basis in heterozygous mutation in the MIP gene on chromosome 12q13.
Identifier: DOID:0110251
Synonyms: CTRCT15; MIP-RELATED CONDITION
Parent terms: is a autosomal dominant disease; is a cataract
Evidence codes: ISO sequence orthology; ISS sequence or structural similarity

Genes annotated directly (1):
- Mip (major intrinsic protein of lens fiber): ISO from OMIM; ISO from ClinVar PMID:16199547; ISS from MouseDO
